cone matrix sheath
Macaca mulatta, Gene Ontology annotations

A biochemically and structurally distinct domain of the retinal interphotoreceptor matrix that is specifically associated with cone photoreceptor cell inner and outer segments.

Identifier: GO:0090658
Parent terms: is a cellular anatomical structure; part of interphotoreceptor matrix
Aspect: cellular component
Evidence codes: IBA biological aspect of ancestor

Genes annotated directly (1):
- RBP3 (retinol binding protein 3): is active in, IBA
